Disease: cardiac arrest
Species: Danio rerio
Database: Alliance of Genome Resources disease annotations
Description: A congestive heart failure characterized by a sudden stop in effective blood circulation due to the failure of the heart to contract effectively or at all.
Identifier: DOID:0060319
Synonyms: Asystole; asystoles; Cardiopulmonary Arrest; circulatory arrest; heart arrest
Parent terms: is a congestive heart failure
Evidence codes: IEA electronic annotation

Associated genes (26):
- abcc8b (ATP binding cassette subfamily C member 8b): implicated via orthology, IEA based on Abcc8 (Rno)
- acsl3a (acyl-CoA synthetase long chain family member 3a): implicated via orthology, IEA based on ACSL3 (Hsa)
- acsl3b (acyl-CoA synthetase long chain family member 3b): implicated via orthology, IEA based on ACSL3 (Hsa)
- adra2b (adrenoceptor alpha 2B): implicated via orthology, IEA based on ADRA2B (Hsa)
- ank2a (ankyrin 2a, neuronal): implicated via orthology, IEA based on ANK2 (Hsa)
- ank2b (ankyrin 2b, neuronal): implicated via orthology, IEA based on ANK2 (Hsa)
- apoba (apolipoprotein Ba): marker via orthology, IEA based on APOB (Hsa)
- apobb.1 (apolipoprotein Bb, tandem duplicate 1): marker via orthology, IEA based on APOB (Hsa)
- apobb.2 (apolipoprotein Bb, tandem duplicate 2): marker via orthology, IEA based on APOB (Hsa)
- atg7 (ATG7 autophagy related 7 homolog (S. cerevisiae)): implicated via orthology, IEA based on Atg7 (Rno)
- ccl35.1 (chemokine (C-C motif) ligand 35, duplicate 1): marker via orthology, IEA based on Ccl5 (Rno)
- ccl35.2 (chemokine (C-C motif) ligand 35, duplicate 2): marker via orthology, IEA based on Ccl5 (Rno)
- dynll1 (dynein, light chain, LC8-type 1): marker via orthology, IEA based on Dynll1 (Rno)
- ep300a (EP300 lysine acetyltransferase a): marker via orthology, IEA based on EP300 (Hsa)
- ep300b (EP300 lysine acetyltransferase b): marker via orthology, IEA based on EP300 (Hsa)
- il6 (interleukin 6 (interferon, beta 2)): marker via orthology, IEA based on IL6 (Hsa)
- itgb3a (integrin subunit beta 3a): implicated via orthology, IEA based on ITGB3 (Hsa)
- itgb3b (integrin subunit beta 3b): implicated via orthology, IEA based on ITGB3 (Hsa)
- itpr1a (inositol 1,4,5-trisphosphate receptor, type 1a): marker via orthology, IEA based on Itpr1 (Rno)
- itpr1b (inositol 1,4,5-trisphosphate receptor, type 1b): marker via orthology, IEA based on Itpr1 (Rno)
- kng1 (kininogen 1): implicated via orthology, IEA based on KNG1 (Hsa)
- ppa2 (inorganic pyrophosphatase 2): implicated via orthology, IEA based on PPA2 (Hsa)
- tnfa (tumor necrosis factor a (TNF superfamily, member 2)): marker via orthology, IEA based on Tnf (Rno)
- trpm4a (transient receptor potential cation channel, subfamily M, member 4a): marker via orthology, IEA based on Trpm4 (Rno)
- trpm4b.1 (transient receptor potential cation channel, subfamily M, member 4b, tandem duplicate 1): marker via orthology, IEA based on Trpm4 (Rno)
- trpm4b.2 (transient receptor potential cation channel, subfamily M, member 4b, transient receptor potential cation channel, subfamily M, member 4b, tandem duplicate 2): marker via orthology, IEA based on Trpm4 (Rno)
